Gene set: 17069663-Table4
Species: Homo sapiens
Database: Harmonizome dataset GeneSigDB Published Gene Signatures
Study: PMID:17069663
Link: http://genesigdb.org/genesigdb/signaturedetail.jsp?signatureId=17069663-Table4
Set type: PubMedID
Association: gene-PubMedID associations by PubMedID of publication reporting gene signature
Measurement: association by data aggregation

Genes (35):
ALDH3A2, ARHGEF7, ATP5F1B, BCAT2, BCL2, BTD, C1orf21, C4A, CCL19, CD3E, CELSR2, CRYAA, EMP3, ESR1, ETFA, GMFG, GRTP1, IL7R, KITLG, LAMA3, MAL, MYB, NPY1R, NUP58, PCSK6,
PLAT, SELL, SEM1, SERPINA3, SLC39A6, SLC7A2, THOC1, TMC4, UCP2, ZNF451
